# periventricular stratum of r6Ve

Organism: Mus musculus (genes given as human orthologs)
Source: Harmonizome dataset Allen Brain Atlas Adult Mouse Brain Tissue Gene Expression Profiles
Set type: tissue
Association: gene-tissue associations by differential expression of gene across tissues
Measurement: gene expression by in situ hybridization

High expression (611):
JAK3, IGSF23, SUSD1, GAN, LRRC52, KLB, ATG3, OGDH, PLEKHM2, PRKDC, FOXR1, ABCA13, PGK1, SAA2-SAA4, ALDH5A1, DCAF11, LEMD3, OGDHL, MISO1, IDH3B, WDR35, AARD, RABGAP1, CSGALNACT2, METTL15,
ZNF106, DESI2, APOO, PTPRC, UCHL5, ACOT4, SLC22A23, TMEM61, IPO8, LIN52, ANKRD34B, DDX1, LRPPRC, ZC4H2, NEK9, MUL1, AQP1, KLF1, BICD1, MKKS, STARD9, PLEKHN1, CYP2S1, DMAC2, DGLUCY,
SMG8, INMT, LRRC47, CEP164, HYAL2, NDUFAF5, DLST, KBTBD3, ZNF704, MECR, PM20D1, LMNTD2, CYP7A1, RABEP1, DYNLT3, RPS27A, APOL2, ACAD9, PCOLCE2, NRL, MIX23, MAP3K4, AP3B2, TMTC3, ADAMTSL4,
ENPP4, UQCR10, NSRP1, DDX11, GPX2, CAPN15, NDUFAF7, ATP13A2, TAF1B, ODR4, BOLA1, SCAPER, SCARF2, MAP2K7, ATG2A, ATP5F1C, NDUFS1, C8G, FOXO4, OSGIN2, OTC, TRPM7, FBXO7, ING1, RP1,
DDX49, HELQ, PARG, STIP1, GPBP1L1, LRRCC1, FNDC5, NAGLU, AZGP1, SHCBP1L, HAGHL, PSMD1, CCDC43, FANCA, SRP68, ITPKB, PRDX5, GLS2, ALDOA, TRAT1, OXLD1, GAL3ST2, HERPUD1, KLHDC2, RECQL4,
LIPT2, PIP5KL1, DNAJA2, ANKS1A, PLEKHS1, FKBP2, MROH1, CS, PHKG2, IFNG, IFNLR1, PSMC1, R3HDML, SLC25A39, TRAPPC8, DDX59, GAS2L1, MCM8, DHX37, STAB2, NOX1, TTLL7, GGA3, SF3B2, TRIM66,
PPHLN1, AIP, TYMP, USP8, FAM174A, MSGN1, MPHOSPH8, UCP3, FAIM2, CRISP1, UHMK1, ANGPTL6, NELFB, KLHL9, LAMB1, MDH1, ISCA2, SLC35B3, IPMK, LAMA1, SLC22A15, C16orf86, PLBD2, C1orf146, GLYCTK,
PDZD7, CIAPIN1, AUH, TC2N, PHOX2A, GNAI3, TMEM253, NDUFS8, CHCHD7, ATG14, NDUFA10, MRPL34, KCND1, SLC25A25, WDR73, DENR, DIP2C, MKNK2, TYW3, MFSD12, PRPF18, TPCN2, ZBTB49, MRPS25, PROX2,
CSRP2, NDUFA5, PSMF1, TMEM252, MSH3, SUDS3, PRR32, KAT5, GSPT1, PHB1, COQ3, MPC2, YPEL4, SNAP47, TRIM7, HMOX1, C1QBP, MAST2, SMAD1, EIF2A, ALDH7A1, TTN, PPTC7, KRT73, SH2D1B,
HSPA4L, NT5C3B, GPATCH11, IBTK, MARK1, ESRRG, DGKQ, RAVER1, FASTKD3, LAMTOR2, WDR70, PKD2L1, BABAM1, SLC25A33, CPEB2, SLC25A36, TBC1D15, ACY3, ATP5MG, BOD1L1, CLN8, MIER3, CLPTM1, ABCC8, OPA1,
ACBD4, TTC39B, C4orf51, SPOCK2, DECR2, WARS1, THOC5, LGI3, CORO6, ADPRH, KLHL12, UBFD1, ALDH2, SMIM23, ZNF398, COL11A2, ELP1, FOXA3, CCDC90B, ZNF329, CATSPER2, SLC15A4, POLDIP3, RNF212, GLRX3,
RIT2, ZNF341, KPNB1, CLUH, H2AZ2, SH2D3C, PRMT9, PIGX, ZNF326, SMAP2, TUBB1, CA5A, MMEL1, TADA2B, TGFB2, TMEM192, VDAC1, KCNA3, ARHGAP29, BEND3, RRN3, LIMD1, LOC100505478, KYAT3, OAT,
ENY2, TNS1, PNPO, NICN1, DEXI, EIF3J, PATJ, TMEM250, ITGB2, CHM, GAS6, VSIG10, MKRN2OS, GOT1, CCDC61, SNAP23, NDUFB10, ZNF112, SAE1, CUL4B, KDM5D, INHBA, COG7, PCDH9, TBX15,
TTC38, CYP4F2, SELENOO, EPG5, CDC5L, PRLHR, PLEKHH2, TBC1D9, PIK3CB, KCNJ11, PLEKHG3, PAX4, SH3TC1, PGP, PPP2R3C, MITF, GTF2E1, MFN2, EXOSC1, CEPT1, PCDHB1, DMBX1, C12orf56, COG6, GIMAP1-GIMAP5,
NAPB, NKPD1, ZNF142, KCP, STRA13, ABHD10, TMEM139, MREG, PLEKHG4, PLSCR5, MPP4, KCNAB3, VPS35L, SUPT3H, CABP7, ARHGEF10L, RIC3, TANGO6, PRKAA1, KLC4, STEAP2, CNST, DIS3L, LARP6, XPO6,
EIF3H, CCDC174, MGAT4B, HDHD3, DUSP28, AIFM2, AMIGO1, TEX55, FAM81B, NUS1, AK3, IL12RB2, NODAL, SCX, KLHL29, PDE7A, KCNH2, RND2, TXLNG, KL, CLSTN2, FHOD3, UQCRFS1, IPO4, KIFC3,
REL, ACAD8, SRSF9, ATP6AP2, EMB, MOB4, COG5, ERVFRD-1, TKTL2, CFAP97, ELAPOR2, ENO1, ATXN7L3, MRPS6, ASB14, TLR8, SRP19, UROD, SAMD15, STRA6, RIDA, MAP1LC3A, GKAP1, ELAVL1, TTC34,
DCAF8, FAU, TAAR9, RIPPLY2, TAFAZZIN, ZKSCAN5, VSIG1, PDCD2L, SUCLA2, LRRC3C, FOXI2, KLHDC9, CA13, INSC, ABHD12, TINAG, ZNF585A, AQP11, NKRF, FANCM, SOSTDC1, DHX29, TTR, CDC50A, SAMM50,
CA14, LRRC71, OVCA2, C16orf90, NSDHL, KCNA7, DSC2, OR10Q1, SNN, ARMCX5, OLIG3, ACBD5, TOP3B, ZNF597, ELOVL7, TP53INP2, NDUFAF2, KRT18, C6orf118, CD69, UBE2D2, SSBP3, CLTC, IVD, UCK1,
HADHB, GTF2F1, ARHGEF11, MID1, UBE2R2, OCA2, VEGFD, RUSF1, ATRIP, NLRP12, UQCRHL, RPUSD4, RUVBL1, STX12, PPY, TAF6, HECTD1, DDX52, MGAT5, LY75, ANGPT4, SPOUT1, PTCD2, DNMT3B, NIT1,
PLCL1, MCM9, ATP8B1, KLRD1, RPS17, SAMD10, KPLCE, TFRC, WFIKKN1, LRRC59, HFE, NRBP1, ATXN10, TM2D2, PAQR4, RMDN3, GHR, CDR2, SLC60A2, HNRNPA2B1, F5, OR8D4, SDAD1, SLC39A13, SLC25A3,
KIAA2013, MRPL10, ADGRV1, HIGD2A, CLK2, EIF4G3, TMEM169, CCNO, DPYSL2, ADAMTS17, NDUFB8, STK11, MLF1, CLEC4F, TRIM37, TRAP1, TPP2, SNX14, EBAG9, GAB1, KIF5A, IFTAP, NDUFB5, CHCHD10, ATG9B,
GOLGB1, XIRP1, MIA2, POLG, STX17, SLC4A8, SLC22A17, COQ6, RASSF4, ZBTB4, SRP54, SEMA3A, IDH3G, ARL5A, RNF6, AMPD1, SUPT16H, LY6G6C, NCKIPSD, RABAC1, USP34, LCN10, CST3, EXOC6B, PIKFYVE,
PPP2R1B, SAT2, POLDIP2, EME1, POLR3K, PDCL3, SEC23A, DNAJC27, IKBKG, TMEM69, SLC25A11, FASTKD2, LAPTM4A, PLEKHG2, TPD52L2, SLC24A5, IL6R, MAP4K2, DMXL1, GATA1, GORASP2, ZYG11A, KLK14, YRDC, SLC24A2,
TAS2R38, GADD45GIP1, RLIM, COL8A1, VRTN, FANCD2OS, SIPA1L2, OR51E1, SNX27, NANOS3, TCIRG1

Low expression (385):
SERPINA1, RNF2, METAP2, APPBP2, TMEM144, HOXC12, RNPC3, XPO1, VSIR, F2RL1, MGAT1, DAB1, RMDN2, RAD54B, PRMT2IP, MISP, HSD17B4, E2F1, LHX2, SNX24, NOX4, TTC8, DHRS11, CDCA3, SIRPB1,
SSX2IP, LAP3, RPAP2, FIGLA, HBS1L, MTMR9, MTERF4, BTBD3, GTF2E2, EPN2, SKA2, ARHGAP17, ARHGEF2, NXNL1, RCC1, THAP1, DOK3, PELI1, NOP16, MOV10, PLPPR5, POU2F1, IL18R1, PCDHGA12, DHFR,
MANSC4, ACO1, ANAPC16, EIF3M, DSG1, KCNH5, TRPM1, RNF144B, RP1L1, NR4A1, GCH1, MED29, CBX2, EVA1C, CBR3, MATN1, SMC5, PUM1, NEUROD4, SPATA32, PLA2G15, BSND, NCAPH, NABP2, KMT5C,
MIMS2, EXOC3L4, FGD6, FGG, SHTN1, UCMA, ZNF22, VPS37C, BNC1, TLCD4, TRAF1, GJB5, KLK12, AMBN, HS3ST1, GIN1, NATD1, CDC42EP1, DNASE1L3, GLOD4, CHST4, SPTLC3, SELL, RHEBL1, IL2RB,
ZMAT5, RFC3, EFNA5, SCN5A, LRRC18, NUP88, BRINP1, SH3BP2, P3H3, CHST6, KRAS, SLC17A9, SNX11, ALAS1, SMC4, TSPAN14, GRPR, TUBG2, NUDT21, POLR2H, DGKG, SPATA2L, SLC1A2, TOMM6, ARG1,
SYPL2, SPIC, RARS2, EXTL3, GFPT2, ERLEC1, ZSWIM1, B3GNT3, CRY2, TLE3, ZSCAN20, THOC2, GNMT, INPP1, LSM11, SNU13, MORC1, SLC14A2, PRKCZ, TENM4, AUP1, TGFB1I1, DPF1, TMCC3, CYRIA,
RPL11, ESM1, BRD3, KDM3A, POLR1G, TSPAN10, KIF4A, SERPINI2, FBH1, ETV4, KLHL10, SLC30A4, CDCA5, DGKK, MUC15, FUBP1, LRRC25, GAB3, BKGD, MYOZ1, LECT2, CINP, NFIX, NARS2, ENOX1,
CUL2, CLDN8, STAT5B, SGCE, RCAN1, GPR39, SNRNP70, PLOD2, SERPINB13, SLC3A1, HRAS, MICAL2, PPP1R9B, AVP, CCDC77, LRRC26, VMA22, YIPF5, VMAC, DUOXA1, DDAH1, TRHDE, ST8SIA6, SLC16A11, KCNJ6,
NPY, CHRNB2, GSC, SQOR, LRRC40, GPR26, PLB1, HTRA1, SPP2, OR2T8, ZBTB33, ECT2, REEP3, VASH1, DDX39B, SGCZ, SSRP1, ADA, APBB1IP, DCAF12, HABP2, STMN4, DYNC1LI1, AIPL1, RGMB,
MAN1C1, HACD2, THAP2, ELMO2, PLEKHG5, ZMYND11, PFAS, TRIB2, TRDN, PLK4, CASP4, ITGB7, LRRC42, GCK, CDH4, CALML5, VAX1, CDK19, SPINDOC, TOP2A, ANGPT2, PIK3R6, TNRC18, EMC3, CNGA2,
PDE6A, ARAF, CA4, RPS6KB1, RAD51AP1, RBM11, ARSI, VTI1B, GNAO1, UHRF1, SSH3, MFAP2, ADAT1, LINGO1, ITPRID1, RTP4, TMBIM6, AP5M1, TBC1D10A, UQCC4, EFCAB6, LYSMD4, GABRA4, FBP2, SPINK1,
S100G, CD68, ELL, FERMT1, KCNK16, ERBB2, CPT1B, NNMT, IFT57, GET4, RNASE4, PADI6, CCSAP, GABRB2, MIOS, PRPF19, CD300E, CCDC59, SERPINA10, ADAT2, SUN5, LHX6, SENP3, ALKBH4, LYRM2,
PLXNC1, KCNK10, MYO1G, GOLGA7, HP, SECISBP2L, PHF23, SRPX2, C3AR1, TMC8, BHLHA9, CACNG3, OR13D1, SDS, OR10S1, P2RX7, FBXL6, RORB, DNASE1, SLC9A9, XRCC2, MTPN, RSBN1, PRSS46P, RNF180,
SMTNL1, SUGP2, HNRNPU, KLF15, CD5, FGD2, CDKL5, CZIB, EIF3B, CRTC2, TRPC4, RGR, LYZL1, RNASEK, CCDC169, WDR5, CSN3, ARPP21, MUC13, EEPD1, EIF4EBP2, ARHGAP28, B3GALNT1, PAN3, MYT1L,
AQP3, SLTM, PRKAG2, CHCHD6, CDPF1, SLC66A1, FAT4, NUMB, SI, DHCR7, LIPG, PRSS23, ARG2, FAM133B, UCN3, FXYD7, TBC1D16, PROZ, DAB2IP, BHLHA15, RNF122, KANSL1, USP24, CCIN, MTG2,
G6PC2, MYPN, CSTF3, NR3C1, ZNF608, BCL11B, SSR3, PACRGL, CGA, ITM2B
